Organism: Escherichia coli K-12
Source: Gene Ontology annotations
Aspect: molecular function
Evidence codes: IBA biological aspect of ancestor; IDA direct assay; IEA electronic annotation

Genes annotated directly (1):
- modA: enables, IDA PMID:21861186; IBA; IEA

GO term: molybdate ion binding
Binding to a molybdate ion (MoO4 2-).
Identifier: GO:0030973
Synonyms: MoO4 ion binding
Parent terms: is a anion binding
